# GO0032695 negative regulation of interleukin 12 production

Organism: Homo sapiens
Source: miEAA, miRWalk GO mature

microRNAs (26):
hsa-let-7d-5p hsa-miR-124-3p hsa-miR-155-5p hsa-miR-20a-5p hsa-let-7b-5p hsa-miR-106b-5p hsa-miR-19a-3p hsa-miR-18a-5p hsa-miR-330-5p hsa-miR-30a-3p hsa-miR-30a-5p hsa-miR-19b-3p hsa-miR-149-5p hsa-miR-132-3p hsa-miR-335-5p hsa-miR-105-5p hsa-miR-155-3p hsa-miR-16-5p hsa-miR-615-3p hsa-miR-98-5p hsa-miR-106a-5p hsa-miR-92a-3p hsa-miR-17-5p hsa-miR-146a-5p hsa-let-7a-5p
hsa-miR-1-3p
